Organism: Sus scrofa
Source: Gene Ontology annotations
Aspect: molecular function
Evidence codes: IBA biological aspect of ancestor; IDA direct assay; IEA electronic annotation; ISS sequence or structural similarity

Genes annotated directly (2):
- DHFR (dihydrofolate reductase): enables, ISS
- DND1 (DND microRNA-mediated repression inhibitor 1): enables, IDA PMID:22730312; IBA

Genes annotated directly: enables, IBA (115):
A0A286ZI50, A0A287A1E6, A0A4X1TC40, A0A5G2QV38, A0A5G2RGI8, A0A8W4F7J1, A0A8W4FB12, A0A8W4FBR2, A0A8W4FBW1, A1CF, ATXN2, ATXN2L, CELF4, CELF5, CELF6, CNBP, CPSF6, CPSF7, CSTF2T, CSTF3, DAZAP1, DCP1A, DCP1B, DDX17, DDX19B,
DDX20, DDX21, DDX25, DDX39A, DDX39B, DDX4, DDX41, DDX43, DDX5, DDX50, DDX53, DDX59, DPPA5, EIF2S2, EIF4A2, EIF4G2, EIF4G3, ESRP2, G3BP1, G3BP2, HDLBP, HNRNPK, HNRNPL, HNRNPM, I3L6Y2,
I3L8K3, K7GSY4, KHDRBS2, KHDRBS3, KHNYN, LARP6, LOC100524144, LSM1, LSM14B, MRPL1, MRPL12, MRPL13, MRPS7, MSI1, NANOS1, NANOS3, NCBP1, NYNRIN, PCBP2, PCBP3, PCBP4, PEG10, POLDIP3, PTBP1, PTBP3,
PUM3, RBFOX3, RBM15B, RBM20, RBM3, RBM46, RBM4B, RBMX, RBPMS, RPL35, RPS5, SAMD4B, SCAF8, SNRNP35, SNRNP70, SRBD1, SRRM2, SRRM3, SRSF10, SRSF12, SRSF2, SRSF3, SRSF4, SRSF5, SRSF7,
SRSF9, SSB, STAU2, SUPT5H, TEX13B, THOC2, TRA2A, UTP20, ZC3H11A, ZC3H11D, ZC3H12B, ZC3H12C, ZC3H12D, ZCCHC13, ZNF638

Genes annotated directly: enables, IEA (67):
- LRPPRC (leucine rich pentatricopeptide repeat containing)
- METTL3 (methyltransferase 3, N6-adenosine-methyltransferase complex catalytic subunit)
- IGF2BP1
- SUGP1 (SURP and G-patch domain containing 1)
- RPL7 (ribosomal protein L7)
- A0A8W4F6S3
- RIDA (reactive intermediate imine deaminase A homolog)
- SNRPC (small nuclear ribonucleoprotein polypeptide C)
- PIWIL1 (piwi like RNA-mediated gene silencing 1)
- GPATCH8 (G-patch domain containing 8)
- NOCT (nocturnin)
- YTHDF3 (YTH N6-methyladenosine RNA binding protein F3)
- FYTTD1 (forty-two-three domain containing 1)
- ZFP36L2 (ZFP36 ring finger protein like 2)
- CASC3 (CASC3 exon junction complex subunit)
- PPP1R21 (protein phosphatase 1 regulatory subunit 21)
- JRK (Jrk helix-turn-helix protein)
- RBM38 (RNA binding motif protein 38)
- SF3B6 (splicing factor 3b subunit 6)
- NXF1 (nuclear RNA export factor 1)
- FMR1 (Fragile X messenger ribonucleoprotein 1)
- CAPRIN1 (cell cycle associated protein 1)
- UPF3A
- ZFP36 (ZFP36 ring finger protein)
- ELAVL4 (ELAV like RNA binding protein 4)
- ZAR1 (zygote arrest 1)
- ZFP36L1 (ZFP36 ring finger protein like 1)
- A0A4X1VF91
- FXR1 (FMR1 autosomal homolog 1)
- A0A8W4FMA1
- PIWIL2 (piwi like RNA-mediated gene silencing 2)
- DHX9 (DExH-box helicase 9)
- YBX1 (Y-box binding protein 1)
- CALR (calreticulin)
- PTBP2 (polypyrimidine tract binding protein 2)
- PURB (purine rich element binding protein B)
- NSRP1 (nuclear speckle splicing regulatory protein 1)
- NCBP2 (nuclear cap binding protein subunit 2)
- A0A287B578
- NUDT16 (nudix hydrolase 16)
- NOVA1 (NOVA alternative splicing regulator 1)
- GRSF1 (G-rich RNA sequence binding factor 1)
- EIF4A3 (eukaryotic translation initiation factor 4A3)
- RPS13 (ribosomal protein S13)
- ADARB2 (adenosine deaminase RNA specific B2 (inactive))
- MBD2 (methyl-CpG binding domain protein 2)
- A0A8W4FJX4
- TDRD7 (tudor domain containing 7)
- SLIRP (SRA stem-loop interacting RNA binding protein)
- TACO1 (translational activator of cytochrome c oxidase I)
- FXR2 (FMR1 autosomal homolog 2)
- NUP98 (nucleoporin 98 and 96 precursor)
- ARC (activity regulated cytoskeleton associated protein)
- DHX33 (DEAH-box helicase 33)
- ZAR1L (zygote arrest 1 like)
- NELFE (negative elongation factor complex member E)
- MECP2 (methyl-CpG binding protein 2)
- RBM5 (RNA binding motif protein 5)
- NUDT21 (nudix hydrolase 21)
- XPO5 (exportin 5)
- KHSRP (KH-type splicing regulatory protein)
- PKM (pyruvate kinase M1/2)
- STRAP (serine/threonine kinase receptor associated protein)
- YTHDF2 (YTH N6-methyladenosine RNA binding protein F2)
- SLPI (secretory leukocyte peptidase inhibitor)
- PPHLN1 (periphilin 1)
- PAIP2 (poly(A) binding protein interacting protein 2)

Genes annotated directly: enables, IBA; IEA (22):
- DDX3X (DEAD-box helicase 3 X-linked)
- EIF4ENIF1 (eukaryotic translation initiation factor 4E nuclear import factor 1)
- EIF4G1 (eukaryotic translation initiation factor 4 gamma 1)
- ESRP1 (epithelial splicing regulatory protein 1)
- METTL14 (methyltransferase 14, N6-adenosine-methyltransferase non-catalytic subunit)
- N4BP1 (NEDD4 binding protein 1)
- NANOS2 (nanos C2HC-type zinc finger 2)
- NOVA2 (NOVA alternative splicing regulator 2)
- PCBP1 (poly(rC) binding protein 1)
- QKI (QKI, KH domain containing RNA binding)
- RBM14 (RNA binding motif protein 14)
- RBM25 (RNA binding motif protein 25)
- RBPMS2
- RC3H1 (ring finger and CCCH-type domains 1)
- RC3H2 (ring finger and CCCH-type domains 2)
- RPL13A (ribosomal protein L13a)
- RPS26 (ribosomal protein S26)
- SRRM4 (serine/arginine repetitive matrix 4)
- SRSF1 (serine and arginine rich splicing factor 1)
- UPF3B
- YTHDC1 (YTH N6-methyladenosine RNA binding protein C1)
- YTHDF1 (YTH N6-methyladenosine RNA binding protein F1)

Genes annotated directly: enables, IEA; IBA (11):
- EDC3
- LOC100515533 (histone RNA hairpin-binding protein)
- LUC7L (LUC7 like)
- LUC7L2 (LUC7 like 2, pre-mRNA splicing factor)
- LUC7L3 (LUC7 like 3 pre-mRNA splicing factor)
- NCBP3 (nuclear cap binding subunit 3)
- PCF11 (PCF11 cleavage and polyadenylation factor subunit)
- RBM42 (RNA binding motif protein 42)
- RBM8A (RNA binding motif protein 8A)
- SF3B1 (splicing factor 3b subunit 1)
- SLBP

Complexes and other annotated entities (1):
- sRNA (ENSSSCG00070029464.1): enables, IEA

Further genes annotated to more specific terms (85):
- IGF2BP3
- F1SA35
- ACO1 (aconitase 1)
- EIF3D (eukaryotic translation initiation factor 3 subunit D)
- RPS14 (ribosomal protein S14)
- APOBEC1
- RNF40 (ring finger protein 40)
- LARP4B (La ribonucleoprotein 4B)
- SECISBP2L (SECIS binding protein 2 like)
- ELAVL1 (ELAV like RNA binding protein 1)
- RSL1D1 (ribosomal L1 domain containing 1)
- MEX3D (mex-3 RNA binding family member D)
- ELAVL3 (ELAV like RNA binding protein 3)
- UNK (unk zinc finger)
- CPEB2 (cytoplasmic polyadenylation element binding protein 2)
- RBM24 (RNA binding motif protein 24)
- FUS (FUS RNA binding protein)
- CRYZ (crystallin zeta)
- CPEB4 (cytoplasmic polyadenylation element binding protein 4)
- PABPC5 (poly(A) binding protein cytoplasmic 5)
- BTG4 (BTG anti-proliferation factor 4)
- TAF15 (TATA-box binding protein associated factor 15)
- A0A8W4FCQ0
- SECISBP2 (SECIS binding protein 2)
- DAZL (deleted in azoospermia like)
- EXOSC8 (exosome component 8)
- EEFSEC (eukaryotic elongation factor, selenocysteine-tRNA specific)
- TYMS (thymidylate synthetase)
- AUH (AU RNA binding methylglutaconyl-CoA hydratase)
- PUM2 (pumilio RNA binding family member 2)
- A0A8W4FPE7
- A0A8W4FJN0
- GEMIN5 (gem nuclear organelle associated protein 5)
- TUT1 (terminal uridylyl transferase 1, U6 snRNA-specific)
- FUBP1 (far upstream element binding protein 1)
- LARP4 (La ribonucleoprotein 4)
- LOC102165761 (heterogeneous nuclear ribonucleoprotein U)
- ETF1 (eukaryotic translation termination factor 1)
- BOLL (boule homolog, RNA binding protein)
- EXOSC7 (exosome component 7)
- EXOSC4 (exosome component 4)
- ANGEL1 (angel homolog 1)
- EXOSC9 (exosome component 9)
- CPEB1 (cytoplasmic polyadenylation element binding protein 1)
- CPEB3 (cytoplasmic polyadenylation element binding protein 3)
- PUM1 (pumilio RNA binding family member 1)
- RPL26 (ribosomal protein L26)
- IREB2 (iron responsive element binding protein 2)
- ILF3 (interleukin enhancer binding factor 3)
- PABPC4L (poly(A) binding protein cytoplasmic 4 like)
- UTP23 (UTP23 small subunit processome component)
- RBM44 (RNA binding motif protein 44)
- CARHSP1 (calcium regulated heat stable protein 1)
- RBMS2 (RNA binding motif single stranded interacting protein 2)
- IGF2BP2
- ZC3H14 (zinc finger CCCH-type containing 14)
- PABPC1 (poly(A) binding protein cytoplasmic 1)
- NCL
- A0A4X1SFU0
- A0A8W4FHW6
- ANGEL2 (angel homolog 2)
- RPS3A (ribosomal protein S3A)
- TIAL1 (TIA1 cytotoxic granule associated RNA binding protein like 1)
- RBMS1 (RNA binding motif single stranded interacting protein 1)
- SERBP1
- CSDC2 (cold shock domain containing C2)
- PRRC2A (proline rich coiled-coil 2A)
- HNRNPA1 (heterogeneous nuclear ribonucleoprotein A1)
- F1SF34
- FUBP3 (far upstream element binding protein 3)
- A0A287B004
- RNPS1 (RNA binding protein with serine rich domain 1)
- ARID5A (AT-rich interaction domain 5A)
- ARPP21 (cAMP regulated phosphoprotein 21)
- TARDBP (TAR DNA binding protein)
- RBMS3 (RNA binding motif single stranded interacting protein 3)
- AGO2 (argonaute RISC catalytic component 2)
- MIR181A-1 (microRNA mir-181a-1)
- PABPC1L (poly(A) binding protein cytoplasmic 1 like)
- SHFL (shiftless antiviral inhibitor of ribosomal frameshifting)
- TIA1 (TIA1 cytotoxic granule associated RNA binding protein)
- A0A5G2QMF2
- A0A8W4FKH1
- HNRNPA3 (heterogeneous nuclear ribonucleoprotein A3)
- RNF20 (ring finger protein 20)

GO term: mRNA binding
Binding to messenger RNA (mRNA), an intermediate molecule between DNA and protein. mRNA includes UTR and coding sequences, but does not contain introns.
Identifier: GO:0003729
Parent terms: is a RNA binding
Child terms with annotated genes: mRNA 3'-UTR binding (88); iron-responsive element binding (2); selenocysteine insertion sequence binding (3); mRNA 5'-UTR binding (14); mRNA cap binding (2); mRNA CDS binding (2); sequence-specific mRNA binding (10)
